Organism: Homo sapiens
Source: Gene Ontology annotations
Aspect: biological process
Evidence codes: IDA direct assay

Genes annotated directly (1):
- AGER (advanced glycosylation end-product specific receptor): involved in, IDA PMID:22473704

Further genes annotated to more specific terms (69):
ANXA1, AP3B1, ARG2, ASCL2, BATF, BRD2, BRD4, CBFB, CCL19, CD160, CD274, CD55, CD69, CD80, CD81, CD86, EP300, FOXP3, GPR65, HLA-DRA, HLA-DRB1, HLA-DRB3, HMGB1, IL12B, IL12RB1,
IL18, IL2, IL23A, IL23R, IL27, IRF4, JAK3, JUNB, KCNK18, KLHL25, LGALS1, LGALS9, LGALS9B, LGALS9C, LOXL3, MALT1, MIR21, NCKAP1L, NFKBID, NFKBIZ, NLRP3, OPA1, PRKCQ, PRKCZ, RARA,
RC3H1, RC3H2, RUNX1, RUNX3, SH3RF1, SMAD7, SOCS1, SOCS5, STAT5A, TARM1, TBX21, TGFBR2, TNFSF18, TNFSF4, TWSG1, VSIR, XCL1, ZBTB7B, ZC3H12A

GO term: regulation of CD4-positive, alpha-beta T cell activation
Any process that modulates the frequency, rate or extent of CD4-positive, alpha-beta T cell activation.
Identifier: GO:2000514
Parent terms: is a regulation of alpha-beta T cell activation
Regulates: regulates CD4-positive, alpha-beta T cell activation
Child terms with annotated genes: regulation of CD4-positive, alpha-beta T cell differentiation (54); regulation of CD4-positive, alpha-beta T cell costimulation (2); negative regulation of CD4-positive, alpha-beta T cell activation (30); positive regulation of CD4-positive, alpha-beta T cell activation (38); regulation of T-helper 1 cell activation (1); regulation of CD4-positive, alpha-beta T cell proliferation (12); regulation of T-helper 2 cell activation (1)
